Organism: Homo sapiens
Source: Harmonizome dataset Allen Brain Atlas Prenatal Human Brain Tissue Gene Expression Profiles
Set type: tissue
Association: gene-tissue associations by differential expression of gene across tissues
Measurement: gene expression by microarray

High expression (1566):
SLC30A2, MMS19, PLEKHB1, BMERB1, PRKCQ, MRPL28, SH3BGRL3, FIG4, TUBG1, KLK10, PSMC1, SLC67A1, GNL2, PYCR1, UBTD1, RGS16, ANO2, ISYNA1, SH2D3C, BRD8, TUBG2, C20orf204, RGS19, CDC42, NOMO1,
LINC01128, ASCL4, CYFIP2, LCMT1, ASPSCR1, RPUSD3, PLD3, TUBA1A, FSD1, KLK13, DCTN1, MEAF6, LIN37, SLC27A4, FDPS, NTAQ1, FHL3, EPS8L1, TCN2, RNF125, CHRNA2, TMEM52, TNFAIP1, TRAPPC1, CRIP2,
BAIAP2L2, DHRS12, ECHS1, RASSF7, PSMC1P4, LOC344967, VAT1, GCNT3, STARD10, TUBB7P, ASH2L, PTK2B, TUFT1, SOST, ADRM1, OPTN, TARS1, CPNE2, ASMTL, TUBAP2, AP2B1, ITGB1BP2, TBCD, SLC25A10, ALKBH6,
PFKL, UQCC2, MVK, COG4, HPSE2, ABR, LRRC47, OLFM1, ATP6V0B, CCNB3, NDUFAF1, TLCD3B, STOML1, NR2F6, CLSTN3, GNB2, ACOT7, CPNE4, INPP5A, MRPS15, MYOM1, CDS2, PRKCD, HBEGF, TTLL11,
KCNK17, HRAS, HCFC1R1, MTMR2, RSPO4, P2RX5, OAZ3, GTF3A, VDAC3, ARHGEF16, MLN, CCM2, BCAP31, RHEBL1, PTPRF, PIP5KL1, EMC3, R3HCC1, CRYBG2, CARS1, ARF1, GNAS, GOT1, GAP43, MAP1LC3B,
PSMB6, ST8SIA6, CCDC124, ST6GALNAC5, DPYS, COMMD9, NUTF2, LPCAT4, FIGN, ASS1, ACTB, ZNF521, C8G, EPHX1, SYT3, FAM174B, PI4K2A, GDPD5, COPS7A, PIGP, MYL7, STK32C, FKBP1B, TAMM41, CTNS,
SERPINF1, MCRS1, CCDC107, THAP8, DECR2, PROCA1, CCDC184, PINK1, LGMN, NOC4L, FAAH, FZD10-AS1, CFAP144P1, LGALS14, LRRFIP2, MYOT, ZAP70, PRMT7, MGAT4B, PKM, FBXL2, PTP4A3, PITRM1, SLC5A6, NKD1,
CARMIL2, HMOX2, DGCR6, IGFBP6, GNG4, UBA1, TMEM41A, MTCH1, DDA1, ACOT8, STAMBP, AARSD1, TMOD3, SIN3B, PARP6, COA8, PGAM1P8, CACNA2D3, TMEM163, ACTG1, GBX2, DBNDD1, FUCA1, CDK2AP2, SETD9,
ACHE, ELMO3, POLDIP2, TRIM16, UROS, NSUN5P2, TLDC2, WASH3P, SYTL1, MEIS3, FADS3, ASB2, PCSK1N, SNAI3, AMHR2, OTX2, MAN2B2, KCTD2, PIK3R3, CDC37, AP2M1, ZFAND4, CALML3, HAGH, PTH2,
DCXR, PPP2R5B, GSTP1, ATP1B3, AP3D1, CRTAC1, MYL12B, AAGAB, DENND1C, NT5DC2, PLPP2, RABIF, ASPG, LEF1, PDZD11, SYNE4, P4HA2, UNC13A, RSPO1, WNT3, KANK3, COTL1, NEDD8, PRKAR1B, CALB2,
TUBB, TPD52, YWHAQ, DHRS7B, PSMC1P9, STX1A, MFSD12, CRAT, DGCR6L, LDHD, CEP170B, PCDHA5, PLOD3, BCL3, CCDC92, C5orf52, CDKN1C, ZFYVE21, MARS1, WDR1, ZNF702P, MIIP, SPTLC2, TPM3, SYNGR3,
ATP6V0D1, ATP6AP1, TP53I3, YBX2, IFRD1, GALNT18, CDKN2D, RCN3, CARS2, COMTD1, SLC1A4, FXYD7, PRR19, MMAB, RAI1, CREB3L3, NPY6RP, LOC100128775, GARS1, GPS2, NAGS, UTP4, VWA1, EHD4, PRKN,
GRHPR, IFT27, PEF1, DOK4, MED24, NTNG1, RAB11B, COA3, LARP1, PAMR1, PRXL2B, PCDHA1, ASL, DDX11L5, MAPK3, FBP1, POLR2E, LYPLA2P1, CCBE1, ZNHIT1, LOC100288798, ANXA2P1, TRAPPC2L, GRK5, DYNC1H1,
TMEM51, INGX, B3GALT4, ZNRF1, BSG, STK25, ARL2, NOMO2, IL1RAPL1, SPOCK1, SAMM50, PDLIM4, LRRC75B, TELO2, GNMT, PRDX6, FZR1, WNT4, ATL1, FMNL1, PPIAL4G, FSCN1, ZIC4, CSTPP1, UBE2MP1,
NBDY, SPATA20, YJEFN3, RNF220, AFAP1L2, COMMD1, CHRM2, SELENOW, CCNI, RAB6C, FARSB, PPL, LOC391334, FAM20C, ME3, RGS3, SMPD3, LSM4, ACTC1, YWHAH, GALNT14, CASK, MTHFS, KLF6, YWHAZ,
ATP6V0C, SPTSSB, NAPSA, NAPA, ZNF423, SH3GLB1, MAEA, COL23A1, RHBDD2, SYN3, HSD11B1L, AP2A2, PEPD, PGBDF, NBAS, CORO1B, NTMT1, TUBB4B, JPT1, RINL, ITPA, MB, ZIC1, ANXA2P3, SMARCD3,
LOC391722, THUMPD3, IP6K3, SH3GLB2, AP3S1, RFNG, HACD1, RRAGA, MAP3K6, RUNDC3A, HSPA1B, ERG28, MAN1C1, GRIN3A, SLC22A17, GGH, SYT9, CIT, CHST1, PPP5C, HSD3B7, AP1M1, SCAMP3, TADA3, TCF7L2,
KCNQ3, HSD11B2, MGC12916, CARD19, PGAM2, NTF3, IMPDH1, POTEM, ST3GAL3, SLC25A15, ARF5, LGI4, MTHFD2, PIP5K1C, IRF3, SCO2, IDH3B, MANBAL, TRAPPC5, GPS1, CHAC1, LRSAM1, PSMD4, PIP4K2C, CMSS1,
ERGIC1, HAGHL, QTGAL, DR1, EPCIP, ETNK2, FAM43A, FAM50A, PPFIA3, GLT1D1, TLN2, HOMER2, U2AF1L4, LENG1, NTHL1, GPI, RNF7, LINC02716, ISOC1, LOC728327, PBX4, DMBX1, ARHGEF17, DMPK, CRMP1,
STING1, SYT15, ANXA3, ABLIM1, DEAF1, DMAP1, TXN, APBB1, ATP6V0A1, SMAP1, BRICD5, ADRA1D, CDK10, GRIK1, CHRNA7, PSMG3, CKMT1B, MUC3B, LYSMD4, PPP1R1A, CPNE5, DCBLD1, C1orf174, TMC6, FBLIM1,
ARPC2, TPM3P9, MED8, SH2D3A, RPS6KC1, NGF, CYB561A3, CTNNBIP1, ATXN2, CLSTN2, TSPAN7, PRIMA1, SLC7A7, USP5, VPS4A, TMPPE, NSFL1C, F8A1, VDAC1P1, WDR83, POLR2J2, SNX17, MYO1C, LRRTM3, DRAP1,
PARP8, GSK3B, TUBA1C, AKAP12, CDK8, CLPTM1, MYL5, GRINA, AK8, CRIP1, AUP1, RAB3B, ROGDI, KLHL13, C22orf42, GPA33, DPP3, TRAPPC12, ABHD14A, HYAL3, DPYSL2, FLCN, GRM4, NUDT16L1, PAQR4,
PLXDC1, ABCF3, LYPLA2, LY6H, ICMT-DT, LRRC36, VPS8, KCTD1, RHOBTB2, PLEKHA1, MEF2A, AP1S3, MAPT, PPP2R2D, PDE5A, DBNDD2, WDR41, APP, CETP, HOMEZ, LOC375196, NRXN1, ZFHX3, COG1, MBD4,
FLJ32790, EPHB3, UBE2E2, NSUN5P1, B3GNT3, LINC00207, PLB1, UBC, PPP1CA, CD320, PSMD2, GGT7, TINCR, TSPAN2, TCEAL7, C3orf18, PARVB, ASNS, PLEKHB2, CDC34, PANK3, PCDH19, FAR2, DDHD2, SPRING1,
GALNT9, STK11IP, TCAP, PAXX, DNAH14, MADCAM1, S100A6, THAP4, RAB6B, ENTPD2, AK1, PCOLCE, ZDHHC16, IZUMO4, NQO1, DNAAF1, PRPH2, POLR2I, PRRT2, STIP1, SLC16A5, ELFN1, KCMF1, ATP13A2, TIPE1,
LOC392145, HMGCS1, LIN28B, NCALD, NQO2, SLC68A1, MAGED4B, ATG101, PMM1, GLB1L3, YARS1, ATG16L1, KLK5, GADD45GIP1, MGMT, SLC25A41, ZDHHC8, GNG8, RABGGTA, CCDC40, CHD4, CHRFAM7A, PHYH, FBXL15, TMEM120A,
NME2, ZMYM3, AKR1C3, LOC100126784, RNF152, FKBP3, AP3B2, MATN3, NRDC, ENTPD7, STMN3, PRMT8, PSMD8, CPNE9, PFKP, TRO, DENND6B, ABCA3, CD99L2, PDK1, CUL9, DOLK, OTUB2, ZNF735, IGSF21,
ABCC8, NOTCH4, ENDOV, DKK1, NTM, RAB3C, ZNF296, RAB33B, ELAVL4, ABCD1, LOC339803, FAM185A, SNAP47, C17orf75, FZD10, PPP2CA, NISCH, BFSP1, FRMD5, PLXDC2, LRRC49, EGFL7, PSEN2, DYNC1LI1, ZNF622,
INCA1, SSH3, CYP51A1, SYT5, NAA60, MFSD11, KCND2, GDI1, TMEM150C, PSMD1, GYG2, PSME3IP1, MRPS18B, MOAP1, TXNDC5, KLHL5, HDC, NUDT3, LOC100129781, OLFM2, NAV1, RTN2, MAP2K2, PITPNM1, AMBRA1,
KAT2A, CDK5R1, PNPLA6, KIRREL3, R3HDM1, YIPF1, MADD, PNLIPRP2, SLC29A1, MAGED2, CAPNS1, CTPS1, NRN1, VPS13D, THY1, PYGB, ARG2, PRSS33, DKK3, ARSH, TPMT, SYT13, ABCG1, RAP1GAP, PTPN3,
UBE2M, AP1B1, VCP, ATOX1, PRPS1, SCMH1, CTXN3, C2CD2, SLC4A3, GFPT1, PUSL1, PPIAP31, ELOC, FIBP, RRAGB, RPS6KA1, ENO1, PPDPF, PIK3CD, MAP1LC3A, MSMO1, HEBP1, MAP1LC3BP1, PDE6A, DLG5,
TUBB8, EIF3C, CYLD, HRH3, LOC100132831, DMAC2, MYOZ1, OTULINL, NRXN2, NECAB2, SMARCAL1, FH, TSC1, ANXA2, PPP1R13B, PYY, LRFN2, OLA1, GAL3ST1, AHSA1, AP3S2, CCDC160, TOM1L1, SORCS2, ERC2,
WARS1, PFN1, PRKRA, GREB1, HK3, LOC729739, WWP2, BCAT2, FIGNL2, NUDT8, MYDGF, MTOR, UPRT, STAT6, SYNPO2, GPR162, IMP4, IZUMO1, TMEM50A, MTHFD1L, POLR1G, ZNF653, YAF2, ZFHX4, STRA13,
FAF1, FLOT1, LOC148430, CYB561, SHISAL1, PTGER4P2-CDK2AP2P2, VPS25, UQCR10, TCERG1L, ZMYM4, FAIM2, CUTA, TRH, CHST2, LOC100129361, TBCB, CYSTM1, THOC5, MFF, CLSTN1, POR, BTBD6, CCT7, PSMC2, PRELID1P1,
YWHAB, LPCAT2, CEACAM21, GPX1P1, TMEM106C, SLC2A3P1, ST8SIA2, RRAGC, DNAJC5, FOXRED2, STARD3, C2orf92, HPS1, TC2N, FBXW9, ZBTB7B, METTL5, NUDT9, PRICKLE1, MYLK2, TFG, GIPC1, ADAM30, RNH1, AKAP6,
CPNE7, AKR1B1, SLC61A1, TPRG1L, FRMPD2, CBS, UBAP2, ORAI2, LMO1, FXYD6, RIPPLY1, RANBP9, TDO2, PICK1, BEX4, RUVBL2, HERC1, NT5C3B, SLC75A1, SLC6A12, MAGED1, GET1, KDELR1, SMTNL2, SLC35G2,
FBXO15, PEDS1, PSTPIP1, MARCHF11, FRY, LOC100130331, TUBB4A, HACL2, PCK2, ADSS1, MYO15A, PSMA5, B3GNT7, XPO6, CATSPERZ, FLYWCH1, SDC1, SFTPD, CIB2, KITLG, ERRFI1, PLOD1, CLCN7, STUB1, SAMD12,
LZTR1, ADAMTS19, TNPO3, CABLES2, CKMT1A, NDUFV1, UBE2F, SHOX2, PIN1P1, ATG4B, YKT6, TRABD2A, FHOD3, NME2P1, PPP4C, CYP11A1, PIWIL2, LGALS13, ERI3, LOC100133920, EPHB2, ULK2, SYCE3, SLC9A1, PRSS27,
PRDX2, AMFR, NPEPPS, SAP130, PABPC4, TRMT6, LNX2, CFL1P1, AHNAK2, LOC440084, CCM2L, LMTK1, MTMR4, ZCCHC18, SUMO3, ZCCHC17, RNF208, MLF2, POMZP3, D2HGDH, CRH, MAP4, ACAD9, ATOSB, TBC1D22A,
STPG1, ZIC2, ZDHHC12, DDX41, ZDHHC8BP, C14orf119, ADCY5, ADGRD1, TESK1, SIRT2, DIRAS1, EDEM2, CYC1, SPTSSA, KRT18, PAQR5, MYBPC2, FAM43B, MRPS2, PLPP1, EGLN2, TRIM49B, NDUFS8, CYP46A1, ZFHX2,
LY6S-AS1, PIGT, LOC649294, PCBP3, EHD1, ANO10, CTU2, ABCC4, LDOC1, FBXO7, FAM3A, UQCRC1, CD247, RABAC1, TP53BP1, DUOXA2, WFDC2, CYSRT1, TEDC1, PLCD4, SRSF12, GGTA1P, GPAA1, MAST3, IFFO2,
SURF2, SDC3, GOT2, GNAI2, STRIP1, HTR7, SDR16C5, EPHA8, CRYBA2, SH3BGRL2, NMT1, ADAP1, CDIP1, MRPL4, TRIB3, AKAP19, BORCS5, UBAP1, ATP9A, AVPI1, PDGFB, TSC22D3, PACRG, NOD2, GNG3,
FYN, COPG1, MORF4L1, NAGLU, CA11, GLOD4, KLHL31, FBXO27, NDUFV3, COX18, PCCA, MESP2, NOL3, ICA1, PIGC, NDN, MACIR, ACKR1, MEIOB, TOMM40, PTPRN, MCF2, PGP, PPP2R1A, FAT3,
DGLUCY, NKIRAS2, ACAT2, BABAM2, COX10, SIRT3, GYPE, KCNK1, SCG2, IFT122, CLCNKB, SLC38A7, ROPN1L, TMSB10, ZFHX4-AS1, GRWD1, SMAD3, NPPC, HYOU1, PMEL, RAB3A, DUSP23, TUBGCP4, CDR2, MAGIX,
SLC25A5-AS1, SH2B1, PTDSS2, PGAM1, ACP2, SH3BP5, NKD2, PTPN20, TAF6L, PPM1J, SLC7A6, MXRA7, SPATA31F3, M1AP, PSMD7, WDR73, DHX36, TLE5, KCTD11, LTK, MAP7D2, OR14I1, SYNJ1, POTEKP, PREP,
GLRX3, PAFAH1B1, LAMP1, DDX39A, TBPL1, INA, PPFIBP1, AKIP1, C20orf202, NR3C1, LHX9, CLPB, VTI1B, MPV17L2, RIMS3, WNT10B, WASH2P, DNAAF10, GPC1, MAL2, TBC1D10A, SPDYE3, CLN8, RRAD, PLEKHA8,
AKR1E2, TNFRSF21, ARF4, OPRK1, MEAK7, ZNF827, SSNA1, MID2, PODXL2, NMUR1, ABHD8, ACSL3, TIMM23, GRID2IP, GPX4, UBE2A, MCHR1, TMEM147, SLC25A17, TRAPPC14, SP6, SYMPK, LOC100128816, PALM2AKAP2, NDRG3,
SH2D5, FAM110A, PIN1, MCF2L-AS1, LOC643997, DEFA5, STXBP1, DNAJB6, ANKRD27, ADCY9, GALNT17, RSU1, LINC00926, FBXW5, FAM120B, GATA3, TPH2, SOWAHD, PFN1P2, RAB6A, CAPN1, SCP2, RND2, SERHL, ARL8A,
TRMT1, ABCA7, CLPP, ACTR1A, COMMD7, TCAF2, SLC25A14, LOC150519, RTL8C, VAV3, TNFSF4, KCNMA1, STN1, KNDC1, DGKA, CFAP58, KCNJ11, SERPINB8, C11orf24, FTH1, COPE, EPHA1, POMGNT1, ANXA8, SLC9D1,
RORA, TCL1A, CLDN7, LAMTOR2, ELOVL1, BCAS3, ITPK1, AGBL5, EFCC1, SLX4, PITPNA, SEPTIN4, MYO16, DHX58, TNIP2, C1orf53, CTTN, KCNK10, TRPC4AP, NPHP1, PPIL1, ACTG1P4, RSRC1, MACROH2A2, SSX2B,
SGSH, SMIM24, TACO1, TUBA8, PPP3CB, VWC2L, WDR25, MOB3A, MAGI1, SNHG11, LINC00942, RITA1, KLHL41, GFUS, PCBD1, TMEM65, TRIM49, SLC6A10PB, ODF2, SPRYD7, ARHGAP22, TTC9C, SETDB2, CACNA2D2, VDAC1,
AMZ2, DNAJB12, EPHA6, SMURF1, SLC6A4, ZNF75D, ITGAL, C2orf76, PAPSS1, TMEM14A, PPID, RP9P, DIS3L, CDC16, KDELR2, IDH1, COX6A2, SEZ6L, FBXO16, WLS, ARL6IP5, ECPAS, ENTREP3, HES4, NUDT14,
TMEM160, PGRMC1, PCYT1B, SYNGR2, DNAJA4, KIF5A, MEI1, PMPCA, SLC37A1, SLC9A7, MEGF6, MYOM2, CEACAM4, RARS1, SLC50A1, KLHDC9, CDK16, MROH8, MANEA, SRCIN1, SMARCA4, MAP1A, PRDM7, PLPPR3, KCNJ6,
SERPINA5, ARL6IP1, TUBB2A, NAA80, POLR2L, CIAPIN1, SLC7A9, CFL1, F11R, INPP5F, SPTBN1, USP11, PPIA, DHRS13, DDIT3, ZC3H14, LETM1, PRKAB1, SP5, RASL10B, NR1D1, DPCD, OLFM3, SPATC1L, ECE1,
TRIM68, REEP1, SLC25A19, PSMB1, HCRTR1, CRY2, PCDHA3, LOC643797, CHST12, EMILIN1, CLDN3, TTPAL, ADCY6, CLEC11A, PIAS3, BEAN1, SLC49A3, DYNLT3, SBF2, NDUFB8, OPN1SW, BAD, SLC27A6, DDX25, INSL3,
RNF19B, ZDHHC9, LRATD1, TRIM69, FAM86C1P, LOC729722, BMAL2, SLC2A6, TBC1D8, RPE65, CAPZB, LOC407835, KLHL18, DUSP3, WDR18, ADPRHL1, LGALS16, PRXL2A, SNU13, TSC2, NSD3, CSRNP3, DGUOK, TMEM8B, LDLR,
PLD6, CNN1, DPF1, TBX18, PITHD1, GPRIN2, DNAJC13, TMED3, TNIP3, FGF7P6, MRPL55, DHRS1, GUCA1A, GDAP1, MAPK8IP1, FNDC4, SEMA6A, DAPK3, RGMA, SMPDL3B, PRX, SIAE, SMG9, MYO3B, MINDY3,
RAB10, VDAC2, NPY2R, PCYT1A, TBC1D22B, ADIPOR1, LKAAEAR1, ORC3, RAB40C, PRR4, FZD9, BTNL9, AP2S1, DHRS7, ZNF771, PSMD10, TRPM8, TSPAN17, ARMC7, TOP6BL, ALG3, TRNP1, SRPRA, SPATA22, CLTB,
ARMC9, GUK1, RBKS, C11orf87, ITFG1, C19orf12, ANKH, KRT18P55, XXYLT1, TECPR2, HCCAT5, LHFPL4, DBP, VDR, NOL12, C2orf15, CNTNAP1, TARP, CITED4, GJA4, XPNPEP1, CYP4Z2P, PHPT1, CLTCL1, ZFAND2A,
FAR1, ZP1, EPHA4, ARV1, BCKDK, DNASE1L1, NDFIP1, B3GALNT1, SLC29A3, PPOX, DDX1, IFNGR2, EIF4G1, PSENEN, PPP2R5D, EID2B, DRD2, RAB2B, EBF1, GPAT4, STAC, STMN1, PAQR9, SLC66A1LP, SLC25A33,
RGPD4-DT, MVD, HSPA8, TMEM63B, AFAP1-AS1, SLC2A11, TBC1D5, CD55, IDH3G, ACTR3C, FOXN3-AS1, SLC67A2, EPPK1, PPP2CB, SPAG7, SHC1, JRKL, SPINT2, TRPM4, KRTCAP2, MARCHF2, LGR6, B3GNT4, PARK7, SHROOM2,
UBE2Z, ISG15, LOC100128174, PPP1R7, PDIA3, STEAP1B, OS9, PLEC, ZC3H7A, AKTIP, LINC01000, DZIP3, MTUS2, MAPKAP1, ROBO3, SLITRK6, CAMK2A, NICN1, TYRP1, DHCR7, LGALS8-AS1, CLMP, COL8A2, SEMA4F, CCDC43,
ADAMTS16, SLC41A3, ARSA, GPR143, ACTL6B, ARHGEF12, SLC6A8, FDX2, DNLZ, MTURN, ZYG11B, PDHB, PPP1R3E, WASF1, SAMD5, MAP6

Low expression (64):
- GOLGA8A (golgin A8 family member A)
- LYPD6 (LY6/PLAUR domain containing 6)
- NENF (neudesin neurotrophic factor)
- BAHD1 (bromo adjacent homology domain containing 1)
- MRPL33 (mitochondrial ribosomal protein L33)
- FMC1 (formation of mitochondrial complex V assembly factor 1)
- SNX25 (sorting nexin 25)
- CCDC14 (coiled-coil domain containing 14)
- COMMD3 (COMM domain containing 3)
- MNAT1 (MNAT1 component of CDK activating kinase)
- C8orf88 (chromosome 8 open reading frame 88)
- IRS1 (insulin receptor substrate 1)
- MOB3B (MOB kinase activator 3B)
- NPY (neuropeptide Y)
- CCDC152 (coiled-coil domain containing 152)
- GUSBP11 (GUSB pseudogene 11)
- UIMC1 (ubiquitin interaction motif containing 1)
- TRIM14 (tripartite motif containing 14)
- RAB29 (RAB29, member RAS oncogene family)
- KCNG1 (potassium voltage-gated channel modifier subfamily G member 1)
- ERBB4 (erb-b2 receptor tyrosine kinase 4)
- TCF4 (transcription factor 4)
- COA4 (cytochrome c oxidase assembly factor 4 homolog)
- MALAT1 (metastasis associated lung adenocarcinoma transcript 1)
- HDAC4 (histone deacetylase 4)
- SAP30L (SAP30 like)
- CRIM1 (cysteine rich transmembrane BMP regulator 1)
- MXI1 (MAX interactor 1, dimerization protein)
- ELL2 (elongation factor for RNA polymerase II 2)
- ST18 (ST18 C2H2C-type zinc finger transcription factor)
- RPL22L1 (ribosomal protein L22 like 1)
- GUSBP3 (GUSB pseudogene 3)
- CRADD (CARD and death domain containing adaptor protein)
- PTCD3 (pentatricopeptide repeat domain 3)
- DENND4C (DENN domain containing 4C)
- KLHL21 (kelch like family member 21)
- GTPBP8 (GTP binding protein 8)
- SNHG7 (small nucleolar RNA host gene 7)
- CCDC121 (coiled-coil domain containing 121)
- SYCP3 (synaptonemal complex protein 3)
- ZNF609 (zinc finger protein 609)
- ADRA1A (adrenoceptor alpha 1A)
- PALS2 (protein associated with LIN7 2, MAGUK p55 family member)
- RBIS (ribosomal biogenesis factor)
- MTCL1 (microtubule crosslinking factor 1)
- SNORD81 (small nucleolar RNA, C/D box 81)
- MS4A8 (membrane spanning 4-domains A8)
- NFIB (nuclear factor I B)
- PTCH1 (patched 1)
- THYN1 (thymocyte nuclear protein 1)
- ESCO1 (establishment of sister chromatid cohesion N-acetyltransferase 1)
- RPL23 (ribosomal protein L23)
- ADRA2C (adrenoceptor alpha 2C)
- TPBG (trophoblast glycoprotein)
- NUDT4B (nudix hydrolase 4B)
- RHBDD1 (rhomboid domain containing 1)
- GOLGA4 (golgin A4)
- RASL11B (RAS like family 11 member B)
- SLC16A9 (solute carrier family 16 member 9)
- RFX3 (regulatory factor X3)
- FAM133B (family with sequence similarity 133 member B)
- MDGA1 (MAM domain containing glycosylphosphatidylinositol anchor 1)
- TCF12 (transcription factor 12)
- ESF1 (ESF1 nucleolar pre-rRNA processing protein)

Set: lateral nucleus of pulvinar
